# clathrin-dependent endocytosis

Organism: Canis lupus familiaris
Source: Gene Ontology annotations
Aspect: biological process
Evidence codes: IBA biological aspect of ancestor; IEA electronic annotation; ISS sequence or structural similarity

An endocytosis process that begins when material is taken up into clathrin-coated pits, which then pinch off to form clathrin-coated endocytic vesicles.

Genes annotated directly (6):
- AP2A1 (adaptor related protein complex 2 subunit alpha 1): involved in, IEA; IBA
- CANX (calnexin): involved in, IEA; ISS
- ENTHD1 (ENTH domain containing 1): involved in, IBA
- EPN1 (epsin 1): involved in, IBA
- SNAP91 (synaptosome associated protein 91): involved in, IEA; IBA
- STON1 (stonin 1): involved in, IBA

Genes annotated directly: involved in, IBA; IEA (5):
FCHO2, GAK, AP2M1, CLTA, FCHSD2

Genes annotated directly: involved in, IEA (13):
- GAS7 (growth arrest specific 7)
- FCHO1 (FCH and mu domain containing endocytic adaptor 1)
- SLC9B2 (solute carrier family 9 member B2)
- SGIP1 (SH3GL interacting endocytic adaptor 1)
- DNAJC6 (DnaJ heat shock protein family (Hsp40) member C6)
- PICALM (phosphatidylinositol binding clathrin assembly protein)
- GPR107 (G protein-coupled receptor 107)
- ARHGEF37 (Rho guanine nucleotide exchange factor 37)
- AP2B1 (adaptor related protein complex 2 subunit beta 1)
- CLTB (clathrin light chain B)
- LMBRD1 (LMBR1 domain containing 1)
- AP2A2 (adaptor related protein complex 2 subunit alpha 2)
- CLTC (clathrin heavy chain)

Further genes annotated to more specific terms (8):
- A0A8I3P9Q7
- A0A8I3PNP8
- ITSN2 (intersectin 2)
- LOC119867035 (intersectin-1-like)
- LOC119873859 (heat shock cognate 71 kDa protein-like)
- SH3GL1 (SH3 domain containing GRB2 like 1, endophilin A2)
- SH3GL2 (SH3 domain containing GRB2 like 2, endophilin A1)
- SIGLEC1 (sialic acid binding Ig like lectin 1)

Identifier: GO:0072583
Synonyms: clathrin coated pit-dependent endocytosis; clathrin-mediated endocytosis; CME
Parent terms: is a receptor-mediated endocytosis
Child terms with annotated genes: clathrin coat disassembly (6); clathrin-dependent endocytosis of virus by host cell (1); clathrin-dependent synaptic vesicle endocytosis (3)
